ZFHX2 (zinc finger homeobox 2) (part 2 of 2)
Homo sapiens, TFLink, small- and large-scale evidence

Targets, continued:
GALNT8, ASB1, MCM8, MEF2A, CTSD, AKNA, GRINA, ABCC3, RRN3, FAM53A, CENPQ, NAA60, BRWD1, LY6E, HDGFL3, TREX2, CIP2A, ABHD17A, SLC66A2, ACE, MEOX1, ANKRD42, MPC2, SLC16A1, KIAA0753,
ISOC1, GPR173, CDHR5, DNAJC1, GPATCH8, IL17RA, ISCA1, FNDC4, FBXL19, GABPA, CLSPN, NTHL1, PIAS2, PON2, TBC1D5, DLG3, TSPAN9, CHRD, NSMF, NXF1, CPNE6, VGLL4, SEC14L5, KIAA0319L, SLC35E3,
COL27A1, PAFAH1B2, SRP9, SLU7, C19orf38, VPS18, UBA1, VAMP3, RIOK1, TATDN3, ARRB1, BLOC1S2, FLAD1, DRAP1, WWP2, NAXD, SPTBN1, POLR1G, TBC1D32, CC2D1A, NCKAP5L, HSPH1, RPA2, SEZ6, ATP5MF-PTCD1,
ADA2, SDCBP2, CEP89, CHST13, VIPR2, AKAP13, IQSEC3, ADCY5, LRRK2, BRSK1, SYNJ2, FBXO36, CDK16, UTS2B, SV2B, LUZP6, NFKB1, ELN, NTAQ1, ASB7, HNRNPUL1, SMCO2, FMNL2, BAIAP2, HIVEP3,
SYBU, EIF5, RAPGEF2, SOX6, TLE2, HSD17B6, ACO1, RPL3, RTN4, CD53, CXXC4, CDKN2D, HJV, TVP23B, MIB1, ALAD, DPF1, UBXN11, TAF6L, ATP5MJ, TNFAIP2, OSBPL8, RASSF4, SSB, AP3D1,
WDR26, DAAM1, THEM4, SLC12A4, ZC2HC1C, RUMY2, SIRPA, ANKRD18B, UPP2, SAMD13, PTRH1, SMG1, ARMC9, ZFHX2, SLC38A12, CLUH, LRP3, VDAC1, SEC31A, FRAT2, EFNA3, BORCS7-ASMT, BRF2, RALBP1, MCF2L2,
ZFPM2, SHROOM1, EIF4E3, AK4, MED4, MATN2, VAMP8, DNM2, CCNF, YTHDF2, NOP2, CCDC92, CSNK1G2, DISC1, CHD9, DAPK3, SRSF3, ZHX2, SLC35B2, CDR2, ZNF688, MCMBP, OCEL1, UNC5A, SOAT1,
NFKBIZ, GARRE1, HSDL2, CFAP90, UBE2G2, PISD, ZSCAN12, CDK10, GMNN, WDR6, NR6A1, RASIP1, HIC1, MECOM, LARS1, SLC9D1, TEPSIN, GPRC5B, JADE2, CDC42, GRIP2, LAYN, CFAP61, A2M, PTK6,
OLA1, NCS1, SYPL1, STMND1, ADARB1, PHLDB1, KCNAB2, TP53BP1, CELF3, HOXA2, RPGRIP1, SUSD3, PRKAR1A, SDHB, CLSTN3, SALL1, CAMTA2, ME2, DOCK3, NUCKS1, PCGF2, MTREX, GADD45B, ANKRA2, CFAP20,
YIPF2, OGDHL, PTBP1, NMD3, PPME1, NAGLU, UBAP2, DIXDC1, SNX30, PPFIBP1, SEMA5B, FOSL2, MICU1, QSER1, EXOC3, EXO5, LZTS2, LRP10, GNPAT, WTIP, NINL, FAM178B, STK11, MAX, SUPT16H,
SIRT1, LOC400499, NCOR2, OTUD4, CTPS1, SPCS2, ASF1A, ST3GAL2, BOLA3, ADI1, TMT1B, NOTCH2, PIGP, WTAP, TPBGL, MAFF, ICE1, HPCAL1, UBL3, HOXB8, KDM5A, KLHL29, SERHL2, BRD2, SLC52A2,
STXBP1, TXNL1, MTPN, TENM4, NHP2, ZNF652, FARP1, NUP133, TTLL1, NFATC1, CKMT2, RAC2, MSRB1, COLEC11, FSTL3, TMEM183A, SLC25A5, NMT1, ELOA, SLC25A18, NEK8, TRIAP1, ATG10, TMEM179B, DNAJB12,
GCNT4, GNB2, CCSER1, ZSWIM5, NDUFB3, KCNH4, PHKA1, NFIA, FSAF1, F11R, KCTD6, ZP3, RACGAP1, VAPA, ATP1B4, BCL11A, IDS, TDP1, DIP2A, HLTF, MAPT, LPCAT3, MOB1A, GRM4, HNRNPH2,
CACNG8, MFSD11, NELFB, RICTOR, CYB561, CC2D2B, UBA3, HTR6, APOBEC3D, SMARCC1, NRBF2, ANKRD13C, STK25, CHRNA1, LDHA, POU5F1, CCSAP, AARSD1, INTS6, ARHGAP5, PHF20, CEP350, PDZD2, NAE1, OCLN,
SCMH1, EFCAB11, MALSU1, SAMD8, SGSH, ARAP2, MEIS3, ZNF239, NPTX1, MCL1, UBE2Z, CALY, UTP14A, R3HCC1, PLXNC1, FAM111B, FHDC1, HLX, ARF6, PRTFDC1, FNIP1, PLEKHG4, ATP6V0C, CYP21A2, PHF23,
ZNF438, MAEL, CLIP4, CRY1, GDF11, NACAD, SNCAIP, CFAP410, ISYNA1, TASOR, LYSET, FJX1, PIK3AP1, TTC9, ST6GALNAC6, C17orf58, SYS1, MFSD8, FAM20A, MTSS2, SYNPO, CPNE5, PDXDC1, ARMC5, SIX2,
PDZK1IP1, ATP6V1E1, SCNN1A, ST3GAL6, ST8SIA6, CHURC1, TPMT, NGEF, GLI3, UPF1, VEZF1, APP, TMX4, SFR1, PDE6B, EEF1A1, MKNK2, ACADSB, SMCR8, METTL25B, ITGA11, HMGA1, CALHM1, SRR, UBXN2B,
TPI1, TET3, FOXD3, CTHRC1, NFKBID, LSM8, PAIP1, TEKT5, RDH5, COBL, DHTKD1, TRABD2B, TRIM41, TSPAN13, PRICKLE3, SDC3, ATP13A2, RAPGEF6, XPO6, ZNF324, ADISSP, KIAA0513, ARMC10, GAS6, GET4,
TNS2, PRR11, ASCC1, PSD, MSTO1, IREB2, TPCN1, KCNH3, LYSMD3, BICDL1, MATR3, QDPR, WNT10B, NUFIP1, PI4K2A, FOXO6, ABCE1, DRC4, P2RX7, LZTR1, ATXN7L1, PPP2R2C, SIRT6, MNT, DPP7,
SLC2A10, CFAP276, LNPK, RNF2, CEP164, SART3, PARP8, DCAF17, GADD45A, CYBC1, KCNIP2, SLC3A2, SETDB1, SIPA1L3, UBE2H, PRKCD, SGK1, CACHD1, NEK1, KCTD12, ZNF321P, CNBP, CBLN1, C14orf93, CKB,
LRRC1, LRRK1, AP3S1, HOXB6, USP12, CFAP97, NEU3, CA8, DAGLA, BRIX1, KCNC3, MDM2, ACP7, CMTM3, PTGES3, MAN1A1, ASMTL, VPS26A, ZEB1, MAP2K5, KLHL21, SNRPA, CES2, NONO, MRPS27,
CTU1, MNAT1, DRG2, DHX29, SHQ1, SLC2A4RG, CSNK1E, SPINT2, RASGRF1, BLOC1S4, MPHOSPH6, ARPC4-TTLL3, RANBP1, CAPNS1, CRHR2, FOXA3, TCTN3, MTARC1, DERA, PIP5KL1, BICD2, VPS9D1, HRH2, RAD1, FARP2,
WDR73, DDX11, AMER3, RDH10, PPP2R1A, DDC, TIAL1, TMEM145, PER1, CHST3, POLR2C, MKNK1, PSME3IP1, ANKRD44, TMEM238, GALE, SLK, TMEM143, PCM1, SEPTIN6, ACTL6B, RPS6KA4, TLR5, NPB, AZI2,
FBXL2, SHISA7, PLA2G12B, RGS12, PURA, KCNK4, DNAJC19, HTD2, MCF2L, PLPP3, FLVCR2, HLCS, STX8, LRP2, CLDN3, PFN4, MSH3, TFPI2, ERGIC3, RAB21, IGDCC3, NCOA4, NDUFV2, PGM1, EGFLAM,
ANKRD28, EGR1, NARS2, ICAM3, LEPROT, UTRN, PNLIPRP2, ERO1A, PLK4, CCDC97, PRPF4, PPM1F, LGALS3, TESK1, MTFR1L, TLE1, RBM28, OCSTAMP, USP43, FAM124A, SPEF2, DSE, CSK, MOSPD1, PPARG,
MAP2K7, PLA2G6, COG7, FAM219B, ARNT2, NTNG1, TSEN54, RBL2, PPP1R12C, CARD8, LGALS8, PPM1J, TUB, SEMA3A, QTGAL, TMED1, CAMKK2, TMX1, CAPN7, APH1B, VCF1, GTF2A1, MAP3K5, HMGCS1, POU4F2,
SAT2, SPOCD1, ANAPC13, TANGO2, NUP153, CSPG5, LSM10, ADAD2, PAICS, RAB34, VAV1, AP5M1, ADAP1, TENT5C, DUSP6, TRAJ57, PTP4A2, ZNF639, NELFA, NDUFAF2, GRIA3, TLN2, WDHD1, ZBTB25, S100A5,
NAGPA, RGS19, SUPT7L, RPF2, HLA-DOA, KCNS3, STK32C, EHMT2, LIG4, SIX4, BEX2, TMEM221, CREB5, TMEM45A, ECM1, USP27X, FAAH, SH3PXD2A, C9orf152, MIA3, UCHL5, PLAUR, CX3CL1, ZNF432, LBH,
RNF19A, CLPS, FIBCD1, ZNF611, CNN2, SCRN3, SLC36A3, CDK18, UBA5, SMPD2, TMSB10, LRRCC1, TMEM229A, UBE2L5, NLGN1, EXOC5, CENPF, WDPCP, ICE2, GPRASP2, SH3YL1, ZNF425, PTPRE, DDX39A, PRKRA,
BTBD7, PRDX1, ZNF275, IL32, ARHGEF12, PKD1, TMTC1, SPINT1, SOD1, RAB43, RAPH1, ELOVL1, RUBCN, SMPD4, PBLD, LSM5, IL1RAP, KCNN4, IL4R, H2AC12, KMT2D, HSPB9, CDO1, IL10RA, HOXC5,
MYO1C, ASAP3, DDX55, GRIN2A, MTAP, STIM1, FANCE, TUBA1C, PEX5L, RASA4, CRNKL1, GLYR1, CHD8, BSND, ERCC8, SUN1, SIAH1, YPEL3, CDHR2, IQCK, BBS4, CCDC28B, YWHAB, OTUD5, TFE3,
ANXA3, PRSS35, HRK, MIER1, PARP2, ZNF223, KBTBD11, RAB31, HEXD, H2BC26, CD22, TBC1D9, TMC4, TIMM29, COG5, GTPBP1, PCK2, PUSL1, PRKACA, TEX264, LRRC8D, HK2, PVALB, C5orf63, SMG7,
CCDC159, SLC25A14, RNF38, RBPJ, ZNF687, EGLN3, IL6ST, PACS1, RWDD3, CCDC183, CYSTM1, ADD3, SECISBP2L, ADRM1, IZUMO1, SMIM10L2B, FOXC2, CHRAC1, GRHPR, TAFA2, SPAG5, MRPL50, C6orf58, IGFBP2, RFLNA,
NDUFB10, PRKAR2B, SPIN4, ANKRD50, TMEM126A, RETREG2, SNX21, P4HTM, TCF21, ARHGAP23, FBXW7, PTGDS, MARK2, SNTB1, ETS2, ATRNL1, LEKR1, SEC14L1, SP6, RGS16, ZNF217, CUL2, DLGAP4, MLXIP, NOL11,
CYP1B1, MSL3, SLC2A8, AOPEP, RECQL4, NCOA2, TRPV4, SLC4A3, LETM1, FBN2, SMARCA2, SNAPC2, MT2A, HAPLN1, INTS4, SCAMP1, ST6GALNAC2, HAUS5, KL, SYDE2, RGL1, GTF2F2, TLCD3B, NOSIP, SNX10,
HELZ2, PRRG2, ABCG1, SLC44A3, GNL1, ANXA11, MYCN, SLC35F5, USP34, IGFN1, TMEM218, TUNAR, SNX1, GMEB2, PHYH, MRPL49, WSCD1, APOA1, TBX3, DMC1, RAB5A, B4GALNT3, MMRN2, ACADS, XK,
RNF170, RGL2, SLC30A3, HNRNPLL, TSPAN5, CDKL4, ZBTB41, ALG3, COL9A2, CASP6, TSC22D1, AMDHD2, CNDP2, SIAH2, CPM, ERCC3, C19orf25, CACNB3, SHISA2, GPATCH3, KDM5C, REEP5, LYPD6, LMF2, CBLB,
POGLUT3, KCTD16, NAPA, COL4A2, C6orf141, ADAMTS17, KNOP1, EZR, PRPF40B, COX11, POMP, GID4, CCKBR, DGKG, SLC6A13, PXN, GSPT1, SGCA, ZBTB8A, NPW, TTBK1, ROR2, PCLAF, CDH2, CRACR2A,
SPATA2, GNG8, ERO1B, NID2, SLC36A1, MAPKAPK3, PHF1, TEX48, MTFR2, STAT6, CCDC6, TMEM38A, CRTAP, ZNF592, TOX4, CIMAP2, MALT1, MYH9, DERL2, MYH10, LRRC8B, PLLP, FGGY, CFL2, SPATA32,
CNTNAP2, PDE1B, HLA-A, NSL1, CCNH, ADAMTS3, SEPTIN1, STK11IP, STRN4, TOB2, DCAF8, ANP32B, CIBAR1, NKX2-5, APMAP, ARHGEF39, EHBP1, APLP2, NKAIN1, KRT86, TSNAX, HMG20B, SCN2B, ACADM, PLK5,
PSMB7, ZFAND3, CAMKK1, MED30, TRIM8, SETD3, UBAP2L, ACD, OTUD7A, CCND3, DMXL1, ECHDC1, IGBP1, HIF1A, DNALI1, PKMYT1, PRDM2, SPC24, FOXP2, ELSPBP1, ARHGEF37, FOXN1, ZNF215, MRPS24, ZNF391,
CELSR3, NEURL2, KLHDC1, TMEM9, NUP43, ARHGAP21, TMEM51, ATP13A1, EDC3, HILPDA, PODNL1, EPHA5, CENPO, DELE1, PRKCQ, GRPEL2, PPAT, CLTC, ANKHD1, FBXL9P, CYP4B1, KLF2, SULT1A2, DIMT1, MARS2,
CCDC88A, ACOT7, PHPT1, SOWAHD, PTPRD, PMAIP1, LCAT, LIMD2, RLF, OGG1, ACY3, ZNF593, CLEC2B, STT3A, TYK2, CCDC124, KCNV1, RAB7B, FAM76A, MFSD2B, BRD9, TNNT3, AGPAT3, DR1, TCF7L2,
RNASEK, CHRNB4, SMARCAL1, EFNB3, AGRN, BRPF3, STEAP2, STX4, MSRA, RAB3IL1, SAP18, LMBRD1, ALDH1A2, TIAM1, CGN, MIDN, EEF1AKMT4, RPS19, PRRC1, MEMO1, IRX3, CERCAM, SEMA4A, ATP2A2, TNFSF13,
REC8, CCL27, POLR3H, PPP4R1, NRXN2, SFMBT2, CNOT8, TRAJ56, RGS9, CHRNB1, ZNF778, AFF1, DCHS1, SURF6, GPHRB, BCS1L, L3MBTL1, RARB, C8orf82, PSMC3, DDRGK1, COPS7B, IRF3, SFMBT1, GPR63,
CD52, ALG5, CTNND2, RPL7, MRPL37, ACBD7, OAZ1, ZNF251, MTUS1, NOA1, LEPR, TARS1, ZNF761, ARID3B, C8orf58, MKLN1, AXIN2, MRTO4, MEF2C, VPS26B, C5AR1, LGALS1, TNFRSF10D, KCND3, SLIT2,
MAP3K8, VIPR1, CDC26, TRADD, GAD1, KLK13, FBLN2, DNAAF9, CDC42EP5, NCAPD2, COX7A2L, DKKL1, SMARCD2, PREB, LSM14A, GLS, FBRSL1, DCAF13, MAP3K1, JMJD4, ARIH2OS, ZNF804B, EVA1C, GPRC5C, TRNAU1AP,
TTBK2, DENND1B, HMGCR, RNASET2, RO60, NTN4, FAM171A2, CLN8, ABHD3, PLXNA4, HNRNPAB, ACAA1, SHBG, FAM120AOS, IRAK4, NKX2-8, RTN4RL1, CRAMP1, TASP1, CHGA, MORF4L1, PURG, DLX1, MBD5, PPP1CC,
TSHZ3, EFEMP2, FAM120A, ZNF318, RAB3IP, GGT7, DHRS13, UBA52, A2ML1, XKR9, BCL7A, TMEM184A, PROZ, CLIC4, ZCCHC4, HEXA, CCNB1, HDGFL2, HBA1, ASH1L, XPO7, CYP2E1, LARP7, RAD21L1, HSP90B1,
PDK3, UXS1, KMT2A, FCSK, LPCAT4, FAU, INAFM2, ZNF324B, MARK1, PRP4K, PLEKHG2, EIF4G1, COX7C, KIF20A, ORC4, XKR7, NOP16, CCDC71, ATR, PDK1, NR1H3, RRAD, SLF2, BCL10, DNAJB13,
KRABD3, LRRC8A, ALG11, L3HYPDH, DENND4A, ZNF860, FGFR4, TCEAL3, MAPRE2, DAZAP1, RPL28, MAP1B, DHCR7, NSFL1C, SCN5A, PYCR1, ZFP36L1, BACH1, SYNJ1, VKORC1, POMGNT1, POU3F1, NARS1, DGKA, STK38L,
KCNQ2, UIMC1, ANGEL1, CEP57, XTBD1, COX6A1, PYGO1, THRA, MROH5, JAG1, STUB1, SCRIB, SLC22A17, BAHCC1, NRBP2, B3GNT8, LYRM1, RAPGEF3, LMAN1, HACL2, EFTUD2, MYOF, RERE, MAGI2, PSMD2,
CALR, CUL4B, ARHGEF16, ACP5, MYO18B, WEE1, TRIM3, GTF2H1, PIK3R1, SFXN3, ACIN1, PTPN13, CPN2, SULT2B1, SLC35G1, RARA, TUBGCP2, ACOX2, KHDC1, TGFB1, CCL4, EXOC6, HGSNAT, DPY19L1, HOMEZ,
RNF10, SRRT, VPS72, PEX3, BLZF1, EIF4EBP1, RNF103, MDK, DNAJC18, NOCT, DYNC2I2, NDUFV3, KPNA2, TMEM116, KLHDC10, SLC39A8, RMDN3, CTRB2, AJUBA, RBM8A, S100A10, TCF25, MPP2, RNF40, ABCB10,
ACVR2B, TRIP13, MDH1, TMEM238L, JAM2, GALNT2, KPNA1, HAS3, FNTB, NEK5, TUBB3, GALNS, DYRK3, EFCAB12, STX7, HIP1, RPL22, PHOSPHO1, PLXNA2, MAMLD1, ADRA2C, CAST, TEF, SCN3B, SLC25A42,
TTC3, ARL4D, ECE1, ANKRD13C-DT, UBL4A, CCDC40, TAC1, SRGAP3, TINAGL1, INHBE, BEND6, VWA1, CENPBD1P, PINX1, ZFP14, COG8, NCDN, FBXO27, CTDP1, SYN3, DNAH14, SS18L2, CAPRIN2, CCSER2, TPT1,
MRPL45, GBX2, ARL6IP4, ENTREP2, CENPT, SENP3, SCN7A, CIMIP5, RER1, LTBP4, FBXO15, SPAG7, APOBEC3H, PAIP2, DNAJC5, ATP6V1H, ARL8B, TNFAIP1, SPPL2C, FBXL16, ASAP2, DACH1, KRTAP10-2, ZNF829, BAALC,
GNAI2, PARP6, NCKAP1, CHSY1, DPH6, NOVA1, METTL8, PRDM15, TRNT1, CDK7, SLC25A33, HNRNPH1, CHST9, BCCIP, ZBTB33, SPRED2, DCAF6, SHPRH, RBM33, RECQL5, CLCN7, SUCO, YOD1, GFM1, NBPF11,
FAM241B, FAM216A, ZSCAN30, MYO19, RGMB, CSF1, MAN1B1, ABI1, RTF2, LETM2, GPRIN2, RPS7, POLA1, SNAP25, RPS6KB1, SELENOW, RHPN2, IL17RD, RAB11A, ARHGEF1, ULBP3, PTGIR, CAMTA1, EVI5L, BCAP31,
NIPSNAP1, ZSCAN18, SLCO2A1, NFIB, TMEM220, FBXO44, SHANK2, EGR3, AARD, METTL26, INF2, NEMP2, CCDC62, N4BP2L1, LINGO1, CDKL1, ZNF610, DCUN1D3, GCLC, UQCC6, ENTR1, RNF215, DGKQ, LRRC37A3, NDUFV1,
ESF1, SETD2, NUF2, AMFR, EPHX1, SNX4, PCDH18, ACAP2, AFF3, TRIM21, LIN28B, PLEKHF1, MAVS, MICOS10, PFN2, PTPN4, SYN1, CAV2, DCLRE1C, EFCAB5, PNMA2, TMEM177, SPIN1, SATB1, DHX32,
RBM15B, AGPAT1, SDHAF4, ADGRA3, ZNF467, IFI30, PARP4, C15orf61, PAPLN, MPP1, NGLY1, UQCC5, LRRC14, DHDDS, EPHA8, XPNPEP1, ZNF189, SLC60A1, WDR36, MAGT1, RTL8B, FBXO17, LSM1, PKM, EFHC1,
GAS2L1, CCDC174, ZNF717, UTP15, PLA2G15, BASP1, MMP24OS, NRG4, MAD2L2, TMEM252, EPHA2, NAMPT, HEMK1, GLT8D2, CARS1, CLU, DHRS11, HGFAC, PTGR3, PDCD6, DES, MEX3C, AXL, ADHFE1, ATL2,
NREP, EXOC2, ZNHIT1, PDE2A, MED10, DNAJA2, PIM1, ZNF597, FAM193B, ZNF699, LRCH1, HTT, TIMM22, ODF2, EXD1, CASP8, GPT, SOD2, FZD3, ZFYVE19, PTMA, SLC35B1, TSC2, FUS, TMEM171,
TNNC2, YY1AP1, FAF1, CD9, CRTAC1, RNASEH1, FOXS1, HMGCL, B3GAT1, MAP2K2, RNASEL, KDM7A, DUSP16, STAP2, DNAJB14, ANAPC11, PFKFB2, AMN1, EPM2A, ZNF608, ABLIM1, USP14, MCC, NAIF1, KIF3C,
TRERF1, CACUL1, PTGER3, GIT1, RANBP9, EIF4ENIF1, CDC42SE1, NFE2L2, IL2RB, BECN1, PFDN4, MEN1, LRRC7, ADCK5, TYRO3, PAIP2B, CFAP68, EPAS1, PAPSS1, DTNB, ISG20, SMS, MYPOP, SDE2, SFXN5,
PNLDC1, BRINP2, FDFT1, PLXNB1, CEP85, EFCAB13, CARS2, CEP19, PTGS2, MYB, TMEM91, PAG1, ZKSCAN4, CLASRP, GSTM3, SEPTIN11, HAGHL, CORO7, SH3GL1, SINHCAF, THUMPD3, CAND1, VANGL1, TFIP11, KCTD13,
NDUFA8, NPIPB2, FANCD2OS, MYCBP2, POLR3A, NDRG2, TICAM2, KMT2E, PEX26, NKAIN3, NEO1, GRIN2D, XPO5, FASTKD1, ZNF547, SCAMP5, MRPL27, KRTDAP, PLPBP, NPLOC4, EFCAB7, CRCT1, CNNM4, ANXA5, DNMT3B,
ID2, CBX8, ESPL1, ALDH3A2, MAN2A1, TCEAL7, ENO1, PMEPA1, GNPNAT1, RNF11, SKIDA1, AKIP1, AHCYL1, CCDC86, DDX23, CCDC169, KEAP1, ENOPH1, INO80, CACNG2, IL17RB, GDPD2, ATG16L1, CD72, CLCN2,
ZNFX1, CRLF1, IRF1, ADCYAP1, UBE2E1, ZDHHC14, RIPOR1, DPYSL4, RALY, PRRT4, LGR5, CSKMT, CXCL3, UPRT, RTKN, PTPRN, SPP1, SCN8A, SYNRG, CRIPT, SNTA1, HSPA8, STMN1, PTTG1IP, RWDD1,
REPS1, C21orf58, SRGAP1, FABP3, U2SURP, TMEFF1, CCDC116, PARVG, CENPM, SIK2, PLEKHA4, SMPD3, MBTPS2, DAPK1, BMP4, TAF15, CNP, PCYT2, SLC22A23, HIP1R, GRB10, MORC3, BRF1, FGF5, MCM9,
AFF4, CNKSR3, C2CD3, VDAC2, ERCC1, ZNF10, FBLL1, DFFA, DERPC, TOP3A, TRIM24, PLEKHF2, TRABD, KIRREL1, KLHL27, NCMAP, PRB2, NNT, HOXC4, KIF18A, SMIM10L2A, OR1N2, MMP16, SDC1, VEGFA,
UBN2, RECK, CMIP, DOK1, MOGS, AOX1, ISCA2, VSTM2L, SELENOO, GSE1, VASH1, CTSB, GPR21, DEGS1, LGMN, DNAAF19, ASXL3, SHISAL2B, CYC1, SZRD1, SYS1-DBNDD2, GRIN1, STOML1, GNAS, ZNF169,
CTXND2, CXXC5, CARNS1, DPH1, SLC27A3, PIK3C3, RIC3, KLHL42, PALM2AKAP2, TXNRD2, MMS22L, CRTC1, UCHL3, AK2, SNAP29, HUWE1, HCFC2, NIPSNAP2, PIP4P2, NIBAN3, INO80B-WBP1, FAT1, PKP2, ANKZF1, ARIH2,
FBL, RNF217, DNLZ, PDCD11, SHF, KSR2, TICAM1, IFT74, PRPF38B, NYAP1, CCDC50, ANKRD6, TNS3, MSANTD2, WNT9B, GDF15, DDX20, SPOP, ZNF793, CKAP4, ORMDL2, JUP, PRR34, MTNAP1, EPB41L1,
ERP29, CERKL, LAMTOR5, LASP1, DNAJC14, HLA-DRB1, F2RL3, GLDC, DENND4B, SLC35F3, MYO1D, HMG20A, ANKRD11, OTOP2, CHRNA9, AMD1, FDPS, RCC2, PRKAA1, RCN2, NPRL3, ARHGAP11B, NUCB2, BCL2L12, ADGRG6,
PPP2R5C, SPRY1, SLC35B3, GGA3, MIEF1, REPIN1, SPAG4, KATNAL1, NME2, CFAP52, FAAP20, RASD2, UGGT2, HMGB1, KIAA1143, NDUFA10, PBX1, CLPTM1L, ZSWIM7, RTL8A, AGER, SFRP5, TPST1, ATP2B4, NUP107,
HR, PNP, CACNB4, GSTA2, ACTBL2, OLFM2, DHX36, UGT3A2, HAUS7, MRS2, RPS2, MYO7B, POFUT2, LAMB1, PGLYRP2, RAB9A, TRAPPC6A, NUDT3, ZEB2, ZNF398, TIMM17B, ETS1, DGCR6L, PRSS23, CDC42BPB,
BAZ2A, B4GALT5, DGKK, DHX38, TRIM2, ALDH2, NUBP1, ELK1, SLC12A5, KCND1, SSR1, DIDO1, TTLL3, MBTPS1, ERN1, ANGPTL4, FBXO4, POFUT4, FGF22, EXO1, ITGB3BP, RRAS, USE1, TBCD, TTC34,
SYT14, SMAD3, CALCOCO1, RFTN1, MAFA, LURAP1, DDX52, ACTL6A, CD302, TLCD5, SLC33A1, CACNA1D, PRKAG2, CTSC, MINPP1, RBBP4, FAM222B, ARHGAP28, NR2F6, AK7, ACTN4, POC5, DPF2, PELI2, SLC35F4,
KIFC1, CHURC1-FNTB, BRD10, ZNF808, NPAS1, CRYGN, MIDEAS, HERC5, SRRM5, PLEKHM2, DNAJB6, SAR1A, SAV1, CDK11B, KCTD17, IGFL4, EEPD1, NOXO1, EFL1, CIBAR2, METRNL, D2HGDH, UVSSA, UROD, CLP1,
SNAI1, DEPDC1B, POU4F1, CISD3, FMN2, NBEAL2, OGFR, SUMO2, PDE7B, TK2, MTRF1, TMEM130, NRIP2, NXNL2, ATP5PO, OGFOD3, GABBR1, SCAF1, FOXO1, CASZ1, ZNF511-PRAP1, IFT80, HDAC2, SLC35F2, TJAP1,
SCAMP3, TTC19, CIZ1, HGS, RETREG3, TSPAN15, PPCDC, ACTN1, FZD2, DNAH10, GM2A, GGCX, MARVELD3, SETMAR, MAPRE3, MACROD1, OS9, FBXW2, LPAR1, MAPK13, MXI1, NIPBL, ZC3H10, RNF222, VWA3B,
GNB1L, MAPK4, ILDR2, NDNF, PLEKHG1, ZNF585B, SLC24A3, RNF145, CBLN2, CTNNBL1, PPP2CA, EOLA1, RBKS, FYN, TM2D3, BCORL1, SH3BP4, EDARADD, TMEM63B, CARM1, ST6GAL1, ACSS2, CFAP58, IL17RC, BAG2,
ATP6V0A2, ANKHD1-EIF4EBP3, HIBCH, RASSF7, RCL1, DRC3, TCERG1, TMEM39B, CACYBP, LFNG, ST3GAL5, ZNF468, ANKIB1, NOP56, NEUROD2, MASTL, MOAP1, POLR3B, MEGF6, C8orf33, EFEMP1, PEPD, TP73, PLBD2, GNS,
KCTD18, ADAMTS13, BCKDK, TNFSF12, TUFM, FAM185A, TRIB1, PRMT2IP, TTLL13, EPHB1, KLK1, UNC80, FAM174C, TPD52L1, HAT1, CHD1L, MLF2, FKBP3, CATSPER1, CIITA, PRKACB, SEC11A, AGAP3, CYB5R2, PLS3,
IFFO2, ITGB1, PIK3R2, ZNF790, ZNF33B, SLC5A3, FNTA, TLK1, DTL, BZW2, NPM3, DRC11L, MAPK3, RGS2, SPN, PRX, NECAP1, ARHGAP20, SARAF, HUNK, MYO10, APCDD1, ADRA2A, AKAP17A, TDRKH,
BEND3, STIL, ACOT13, GPS2, BTBD17, HAUS1, LOC102724159, NIF3L1, ARHGAP44, ZNF574, RMDN1, MARCHF10, NCAPH, BCL7B, ANAPC10, ABCG2, ADCY7, SLC7A6, TUBD1, TMEM266, SCN1B, DCUN1D1, NR2E3, SSBP3, ZCCHC12,
ARHGEF2, TCEA2, FGF10, WFDC3, STAG3, IZUMO4, TTLL10, CLK4, LRRC2, WDR83, LENG8, NFE2L3, AXIN1, C4orf36, PRKAB2, H3-3A, ZNF322, TRMT13, PPP1R9A, UBE2O, TMOD2, VPS16, ZNF516, LOXL2, METAP2,
EPB41L2, ERLEC1, NFASC, IFI6, ARG2, ZNF571, EXOC3L4, SPTSSA, CLIC3, ATP9B, ADAMTS1, TAF13, SEPTIN7, EPS8, JADE1, SFI1, TMEM131, SLC18A3, PRKAR1B, PIGQ, TPCN2, EXD3, GNPTG, ANTXR1, SLC35D4,
ZNF789, FANCA, RPS6KA2, ZNF799, GHR, SLC6A12, CHN2, ACOXL, TTC21A, LHB, SPATA7, PADI4, DEF8, RALGPS1, KCNA1, ARHGAP24, ATP6V0D1, TSC22D3, SYNGR3, RAB3D, C3orf70, KLHL4, TLCD3A, PDLIM4, SYNGR2,
GOT2, CMC2, ZC3H12D, NEDD4L, SMIM1, COMMD1, SPATA33, C1orf226, LHX2, ABCG4, ARHGAP12, XRCC3, ID4, SLC25A6, TRAV12-2, TUBA8, VWA5B2, CCDC171, MIMS2, HPGD, RNF130, TNFSF14, SETBP1, HPCA, NKPD1,
ACP2, PAX6, MAT2B, GFY, CD151, TIMP2, AP1B1, KCNJ11, CREB3L4, FCHO2, ZNF613, HSPA14, E2F7, ANAPC4, CACNG4, STXBP6, MRC2, PNPLA6, RNPEP, GAL3ST1, PLCXD2, RAP1GAP, ERP44, AKR1B1, RBM47,
R3HDM2, SEPTIN10, CCDC167, MYBBP1A, PSMD9, SAMD4A, PARN, OPN3, SNX12, CPNE8, PTPN18, CKLF, KIFC3, PRKRIP1, CCDC18, GATD1, COQ7, C16orf90, TAGLN2, ANKRD29, SNX25, HPRT1, MRPS2, ZNF416, ATP1A3,
TEDC1, LGALS2, TAF8, MAD2L1BP, ABCD3, MAP3K7, PELI3, ABCD1, ZFP62, FAM89A, RNF152, TMED9, GOLGB1, JUND, TRMT1L, ARHGAP26, MPDU1, HS6ST1, HAGH, ALG8, MYO9B, PCGF3, CAPZA2, ATG3, KBTBD7,
FREM1, CACNA2D4, TRAPPC9, TNXB, SCRN2, PPP5D1P, HNRNPF, SARS2, CDCA5, BRAF, SUSD4, P4HA1, SH3PXD2B, MTCL1, NAGK, TMEM144, PKIG, CCL17, PPCS, COG4, CRBN, TMEM50B, SMTN, COL21A1, SAP30L,
HSD17B14, WHRN, STARD9, EBF4, OTUD1, CADM1, HNRNPDL, CAPN12, RAB2A, SERF2, PAX8, C20orf96, RNF187, EPB41L3, GPR157, NECTIN2, BMPR2, MTMR4, COQ10A, CDC14A, RASGEF1B, BIN2, PRAF2, CCN4, RCBTB1,
DAP3, GSG1L, LCN15, COL25A1, EFHB, AMMECR1, MED14, ZNF229, RBFOX3, SAXO5, KCNQ3, PPP2R5B, ELAVL1, MRPS14, EVL, EMX2, PVR, SSC4D, SRD5A2, GPCPD1, RREB1, TROAP, EIF4H, LAMB3, RPS28,
FAAP100, CCDC77, TESK2, SRC, COL15A1, MED21, INO80B, SBSN, DNMT3A, STOX1, EFR3A, MYO1F, FOXRED1, SPATA24, KANSL1, TRAPPC11, PHETA1, FGFRL1, GMCL1, L3MBTL2, AKT1S1, SNUPN, ETV1, CCDC137, HRH3,
DIPK1B, TBXAS1, WBP2, QPCTL, SIM2, RGS5, COQ8A, CCN5, CHP1, CPAMD8, TSPAN11, POPDC1, CORO1A, GLE1, MAP1LC3B, PCCA, CDK5RAP2, DLEU1, SNCA, CENPP, FAM167A, MCRIP1, TACC2, AKT2, HAUS8,
SRRM2, HEBP1, TMEM259, CFAP221, COP1, CENPC, CHCHD1, ZNF197, PAPOLA, CRYBG2, VASP, BATF3, PHACTR2, SLC35A3, SLC25A12, MAOB, PLOD3, PADI2, ST13, TMEM59L, USP37, KCNT1, RAB40C, ENKD1, INPP5K,
COL1A1, KCNH8, PLD5, SPTAN1, NOX5, SCIN, KMT5A, GDI2, HERC3, TBC1D9B, PIGL, TUSC1, TMCC1, PSIP1, CAMK2B, HNRNPU, KRABD4, CNIH3, PLD4, WWTR1, RFX2, MEPCE, ADCY3, LIMD1, DDX50,
SYNGR4, DENND2B, UBE2M, PSMC2, ZNF280B, FAM237B, GPR146, ABCC5, AXDND1, ARHGAP27, ZNF511, LPIN2, KMT2C, TAF9, B4GALT6, SLC22A4, TMEM127, CIAO2B, PAK1, ANAPC15, SPSB2, MCM7, ATAD2, COL6A2, NCOA5,
SS18L1, RMND5A, CAPG, ZNF710, VAC14, UBA6, ARL4C, PLD2, CYP24A1, SMDT1, KIAA0930, CHEK1, SMIM22, ANKMY1, NUMA1, CARNMT1, CAPZA1, IL27RA, CEP112, ZNF740, PDCD7, FBXO16, MYL11, PC, KIFC2,
STAT3, RBM38, FANCB, EVPL, GRM5, LHX6, EXOSC4, RTBDN, ABCB9, KAT7, CALD1, GJB4, C11orf24, PRDX2, PRR36, FYTTD1, MBD1, TGFB2, CNTNAP1, GATA6, THAP2, BMF, ERBIN, C2CD4C, ADGRG1,
MAPK8, XPA, GNA13, TSR1, GSN, ARHGEF11, USP32, ZDHHC16, LRRC63, RC3H1, ANKRD24, STKLD1, URGCP, CENPU, ADCY2, PTGR1, SLC30A6, ZSCAN21, PSMG4, ZFYVE21, ACTB, TRAPPC6B, NDST1, BAZ2B, CCNK,
FAM234B, KDM4B, PTBP2, HOXD3, GALT, NME6, WRAP53, ARPC3, NEUROG2, CDIN1, FAM20C, ABTB3, AHNAK, EIF2AK3, ATP5MC1, ESRRA, CDHR3, RIMKLB, EPS15, SLC35A5, PKD1L2, RLIM, RAD18, MRPL39, OSM,
CAT, MAF1, SMAD4, GJB3, APOL2, MAD1L1, MRPS18C, SLCO5A1, TTPAL, OSBPL5, GIGYF2, DHX35, DDX31, GPR160, KGD4, MRPL24, DMAC2L, DCAF11, GDF9, PAQR9, AKAP7, NUTF2, HOXA10, DOHH, LSM7,
WDR74, ARMC7, LRFN4, ZBTB20, KLHL12, BRMS1L, DTX3, C1QTNF6, SOX7, CREB3L2, UACA, RBM11, ZFP28, TIMM8A, GGH, SLC16A3, GDI1, SYTL1, ATP5MF, LAMA5, HPS1, LAP3, TMEM205, ZNF628, ZNF383,
CYLD, SORBS3, RABGAP1, ALX1, ZNF143, POLR2H, AREG, STAC2, ZNF540, NXT1, NSMCE2, ICAM5, LRRC75B, PPFIA3, HDAC7, ZMYM4, SMIM8, BTN3A1, TNFRSF25, SLC30A7, TNK2, GALK1, SEPTIN9, GPR107, NAT9,
RNPEPL1, WIF1, TRPM4, PNPLA7, GGT1, NUDCD2, CASP9, GPR83, TTC14, TMEM164, CLEC16A, FAIM2, SEC23IP, DST, MXRA7, RAD17, TRMT10B, DEPDC5, AVPR2, RNF126, SMCO4, SBK2, NAT10, ANKRD23, RDM1,
NR4A1, COX10, ECE2, GPER1, SLC66A1, RERG, NHLH2, PFAS, TIAM2, NDUFB6, NSD3, QTMAN, SIPA1L1, ZNF219, ZNF570, TMEM39A, ITGA3, MOGAT3, NELL2, WDR75, DLK2, TBC1D30, RXFP4, ZZZ3, FBXO2,
FBXW11, SIRT7, GZMB, C11orf71, TMEM175, SLC6A15, ITGA2, TTC39A, ORMDL1, MRPL4, ASAH1, SLC43A1, PPP3CB, CARHSP1, FAM120C, MUS81, FSCN1, WDFY3, MITD1, RAB9B, TIGD6, PATZ1, PRPF8, SERPINB8, ZNF136,
TRIM52, ATN1, HHIPL2, SMAD7, OLIG1, WDR44, TOR2A, P3H3, VWA7, EAF1, CELF6, WBP4, SSBP1, ATAD3B, GABRA2, MYBL1, GTF3C5, EIF4G2, TAF4B, NR5A2, TAF3, TIPARP, RAP1B, SLC25A27, ELAC2,
USP30, GHDC, FXYD1, CRABP2, NAGA, GJB2, POU2F2, MPDZ, AMIGO2, FAM193A, FAM81A, RRM1, ARL1, RASL10B, PLEKHB2, PIN4, ZCWPW1, CLN3, POLR2L, DNAJB5, GJD2, PEX1, NUP37, ZNF395, TUT4,
KRT78, DENR, RPS19BP1, ZNF214, SFTPB, ARID5B, CHCHD3, DAPK2, CCDC102A, NAB2, TMEM139, ATXN7, NEMP1, LONP1, TSSK3, KCNJ6, PGGHG, HEY2, HEY1, NT5C1A, TAB2, ADPRS, FMC1, NHERF2, PHF6,
PRMT6, XRCC2, MERTK, BTRC, CC2D1B, TMEM200B, PAEP, CPNE3, CFAP298, EDC4, WDR18, ASB2, FBXL13, COPRS, PTK7, HSPE1, HHIP, TNPO1, YWHAZ, CXCL12, APPL1, DNM1, BEAN1, EMC1, CCDC68,
WHR1, IGFBP6, RD3, G6PD, GPR37, RAB13, THAP12, TMEM65, PIK3R4, CA5B, LAMC1, HOXC9, MOB3A, SAMM50, MOCS1, USH1G, EMC9, ATP8B2, C2CD2, DENND1A, P4HB, SLFN13, CAB39, HPSE, KRT7,
DNMT1, NFRKB, EFNA5, SULT1A1, CAP1, PCBD2, OPRL1, MAP1A, MRNIP, COL7A1, PITPNM1, AK5, PJA2, PCED1B, RCBTB2, GRAMD4, ZNF805, SCD, PRXL2C, DEFB135, SQOR, MECP2, GNAO1, C2CD5, DNPEP,
TMCO4, KRT16, MISP3, HIRA, HDAC3, RBM42, APOBEC3G, SRPK1, PRELID2, LY6G6E, RAVER2, SELENOH, DUSP4, PBX3, LAMA3, ZNHIT6, AGFG2, SLC25A28, FGF2, CFAP53, CENPW, MPO, BRK1, RGL3, IRF2,
VARS1, GAREM1, FAT2, THOP1, CREBRF, BTBD6, TRMT61B, RNF43, TENT4B, CORO1B, GOLIM4, CYP39A1, RUNDC3A, RFLNB, GPR78, SRM, RAP2B, RPS27L, EGFR, GPX5, EIF4A1, ATRN, TMEM230, ZNF816, CRYBG1,
BCL7C, BEND5, ACER2, TOMM22, TOP1MT, YME1L1, ANKRD9, KCNK2, RAB4A, WNT9A, CDK6, ZBTB45, CCT7, IFITM10, RMDN2, ZNF786, ECI2, SRGAP2C, NXPE3, NSUN6, VWDE, NDRG4, FBLN1, CARD14, UTP3,
MAP3K20, PGK1, GTF3C4, LPP, SASS6, ABHD18, LIMK2, EBNA1BP2, C22orf39, CCDC33, MARK3, WASHC2A, RAB27A, KDM2B, SARDH, CCNI, WNT7B, SYNC, AHCTF1, KYAT1, ZNF417, OSBPL1A, ARPC1A, KLHDC9, RABEP1,
RPS6, SNX17, SPOCK3, CABIN1, NEFL, MAML1, MICAL3, LACTB, KRIT1, GLRX3, RTL5, GRIFIN, SPC25, HEYL, NOXA1, LYSMD4, EZH2, EEF1D, PTRHD1, LMNB1, TAMALIN, ABHD14B, COL14A1, THUMPD2, SHMT2,
ODC1, SLC27A2, STMN2, MYADM, UBN1, CHML, TCOF1, NUDT12, DNAJB11, GREB1, TERF2, RHOD, H6PD, B4GALT2, PPP1CB, GID8, RUVBL2, ZNF749, NDC80, NOVA2, TMEM95, MAN2B2, CCNE1, SMAP2, GSAP,
SEMA4C, CIB2, CD63, G3BP1, SYNGR1, RNH1, KIF22, HIPK1, EIF2AK4, AMPD2, IARS1, STIM2, PPP4R2, AK9, NR3C1, ANGPTL6, ORMDL3, PTCD1, TRIM33, GTF2A2, ARRDC4, YBX1, PDXK, ELOVL6, NT5M,
APRT, TARBP1, DNAJB1, VTN, RNASEK-C17orf49, ARHGAP6, NRGN, KDM5B, BCR, CCM2, CRYM, ETFDH, MYO1B, ZC3H7B, ENAH, GSDME, PICALM, PCOLCE, RBFA, UST, PSORS1C1, IL11RA, KLF10, ANO9, NBPF19,
SLC14A1, AVPR1B, PEBP4, CASP7, WASF2, RNF166, ESD, AFAP1, PRCP, CRIP3, ZNRF1, NIBAN2, ZNF207, EML6, OAZ3, PCDHB16, RCOR3, NEK9, CARMIL2, LMTK2, JAG2, SFXN4, HOXD1, SP1, SLC1A2,
INTS13, AMER1, CYB5R5, SESN2, STAG2, NR2F1, PTGES, TERT, MRPS7, SRSF2, SRSF11, PLXND1, ARRDC2, ZMYND8, TIPIN, ZNF750, B3GALT6, ZBTB40, SLC25A16, CEP192, SRRM1, SUPT5H, C22orf31, ZFP1, APOC4
